# peptidyl-prolyl cis-trans isomerase activity

Organism: Mus musculus
Source: Gene Ontology annotations
Aspect: molecular function
Evidence codes: IBA biological aspect of ancestor; IDA direct assay; IEA electronic annotation; IMP mutant phenotype; ISO sequence orthology; ISS sequence or structural similarity; TAS traceable author statement

Catalysis of the reaction: peptidyl-proline (omega=180) = peptidyl-proline (omega=0).

Genes annotated directly (11):
- Ppid (peptidylprolyl isomerase D (cyclophilin D)): enables, IEA; ISS; IBA; ISO; 1 more
- Ppif (peptidylprolyl isomerase F (cyclophilin F)): enables, TAS PMID:18309324; IEA; ISS; IBA; 1 more
- Aip (aryl-hydrocarbon receptor-interacting protein): enables, IEA; ISO
- Ppia (peptidylprolyl isomerase A): enables, IMP PMID:24429998; IEA; ISS; IBA; 1 more
- Ppic (peptidylprolyl isomerase C): enables, IDA PMID:1652374; IEA; IBA; ISO
- Pin1 (peptidyl-prolyl cis/trans isomerase, NIMA-interacting 1): enables, IDA PMID:16554819; IDA PMID:17548053; IDA PMID:29686383; IDA (has input Prdm16; part of protein destabilization; part of negative regulation of brown fat cell differentiation) PMID:30893596; 3 more
- Ptpa (protein phosphatase 2 protein activator): enables, IEA; ISS; IBA
- Fkbp14 (FK506 binding protein 14): enables, IEA; ISS; ISO
- Fkbp10 (FK506 binding protein 10): enables, IDA PMID:7493967; IEA; IBA
- Fkbp1b (FK506 binding protein 1b): enables, IDA PMID:16481613; IEA; IBA; ISO
- Pin1rt1 (peptidyl-prolyl cis/trans isomerase, NIMA-interacting 1, retrogene 1): enables, IDA PMID:17548053; IEA; ISO

Genes annotated directly: enables, IEA; ISS; IBA; ISO (10):
Fkbp1a, Fkbp4, Fkbp5, Nktr, Ppib, Ppie, Ppig, Ppih, Ppil1, Ppwd1

Genes annotated directly: enables, IEA (10):
- Ppil2 (peptidylprolyl isomerase (cyclophilin)-like 2)
- Fkbp7 (FK506 binding protein 7)
- Pin4 (peptidyl-prolyl cis/trans isomerase, NIMA-interacting, 4 (parvulin))
- Ranbp2 (RAN binding protein 2)
- Aipl1 (aryl hydrocarbon receptor-interacting protein-like 1)
- Fkbp8 (FK506 binding protein 8)
- Ppil6 (peptidylprolyl isomerase (cyclophilin)-like 6)
- Ppil4 (peptidylprolyl isomerase (cyclophilin)-like 4)
- Fkbp3 (FK506 binding protein 3)
- Cwc27 (CWC27 spliceosome-associated protein)

Genes annotated directly: enables, IEA; IBA (4):
Fkbp2 Fkbp9 Ppil3 Fkbp11

Shown not to apply (2):
- Fkbp6 (FK506 binding protein 6): enables, IDA PMID:22902560
- Fkbp15 (FK506 binding protein 15): enables, IDA PMID:16756961

Identifier: GO:0003755
Synonyms: cis-trans proline isomerase activity
Parent terms: is a cis-trans isomerase activity; is a catalytic activity, acting on a protein
